Highly expressed in Stromal cell pancreas
Homo sapiens, miEAA, Cellular miRNAome Highly expressed mature

microRNAs (14):
hsa-miR-22-3p, hsa-miR-29a-3p, hsa-let-7f-5p, hsa-miR-127-3p, hsa-miR-26a-5p, hsa-miR-199a-3p, hsa-miR-27a-3p, hsa-miR-100-5p, hsa-miR-21-5p, hsa-miR-92a-3p, hsa-miR-125b-5p, hsa-let-7a-5p, hsa-miR-222-3p, hsa-miR-143-3p
